Organism: Homo sapiens
Source: Enrichr library DSigDB
Set type: genes related to a drug: targets, kinase assay hits, perturbation signatures and literature links
Resource: http://tanlab.ucdenver.edu/DSigDB/DSigDBv1.0/

Genes (23):
ABCG2 AR ATP8A2 AURKB BCL2 CASP3 CDK1 CDK2 CDKL2 CDT1 CLP1 CYP19A1 ESR1 MCL1 NR1H4 NR3C1 PCNA PPARD PPARG TDP1 TNF TP53 VDR

Gene set: Flavopiridol hydrochloride BOSS
